Organism: Mus musculus
Source: miEAA, miRTarBase mature

microRNAs (1):
mmu-miR-362-5p

microRNA set: Zfp28
